Organism: Homo sapiens
Source: Human Phenotype Ontology gene annotations

Genes with this phenotype in their diseases (6):
- FOXC1 (forkhead box C1): Isolated aniridia (ORPHA:250923, very rare)
- FBXW11 (F-box and WD repeat domain containing 11): neurodevelopmental, jaw, eye, and digital syndrome (OMIM:618914, 1/7)
- PRR12 (proline rich 12): neuroocular syndrome 1 (OMIM:619539, 1/3)
- TRIM44 (TRIM family member 44): Isolated aniridia (ORPHA:250923, very rare)
- PAX6 (paired box 6): Isolated aniridia (ORPHA:250923, very rare)
- FGF3 (fibroblast growth factor 3): Otodental syndrome (ORPHA:2791, occasional)

Phenotype: Lens coloboma
A sectoral indentation of the crystalline lens, usually due to zonular weakness or absence.
Identifier: HP:0100719
Parent terms: is a Coloboma; is a Aplasia/Hypoplasia of the lens
